# abnormal retinal inner nuclear layer morphology

Organism: Mus musculus (genes given as human orthologs)
Source: Harmonizome dataset MPO Gene-Phenotype Associations
Set type: phenotype
Association: gene-phenotype associations from phenotyping studies of knockout mice
Measurement: association by various assays depending on phenotype

any structural anomaly of the retinal layer which contains the cell bodies of bipolar, horizontal, and amacrine cells (Mammalian Phenotype Ontology, MP_0003733)

Genes (49):
APOE ASIC3 ATOH7 BARHL2 BHLHE22 BMP4 CASP3 CDKN2A CLCN7 CLN3 CP CRB1 DAB1 DSCAM DSCAML1 EPAS1 FKRP FSCN2 GNAT1 LAMA1 LARGE1 LGR4 LHFPL2 LRP5 MAB21L1
MAP1B MCOLN1 NDP NEUROD1 NPHP4 NR2E1 OTX2 PDE6C PFDN5 POMGNT1 POU4F2 RELN RHO RORB RPL24 RS1 SAXO6 SEMA4A SIRT1 SLC1A3 SOD2 TRIM2 TULP1 VLDLR

Link: http://www.informatics.jax.org/searches/Phat.cgi?id=MP:0003733
